# medial cortex

Organism: Homo sapiens
Source: Harmonizome dataset COMPARTMENTS Text-mining Protein Localization Evidence Scores
Set type: cellular component
Association: protein-cellular component associations from automated text-mining of biomedical literature
Measurement: association by text-mining

A medial cortical band overlaying the nucleus which acts as a landmark for contractile ring positioning and plays a role in cell cycle regulation. (Gene Ontology, GO_0031097)

Genes (44):
ANLN, FOXP4, ZBTB48, EMX2, PVALB, EMX1, DGAT2L6, TBR1, NR2F6, PSTPIP1, NPFF, FMN1, MYL12A, FOXP1, HOPX, NLRP1, DBH, PLK1, VPS11, ADAM2, CALB2, ACHE, CALB1, AIM2, ACKR5,
ENTPD5, NPY, HAND2, CFL1, RBFOX3, NOTCH1, SST, FGFR3, PCNA, RELN, FOXP2, SCG2, MCF2, NCAM1, MNX1, NR1I2, DCX, NLRP3, PPP1R12A
